Organism: Homo sapiens
Source: DisGeNET, all sources
Class: Congenital Abnormality

Score 0.3 or more (11):
CFAP53 NODAL PKD1L1 DNAH9 ACVR2B CITED2 NME7 MMP21 ANKS3 CFAP52 ANKS6

Score 0.1 to 0.3 (9):
ZIC3, NPHP3, ACTG2, LETM1, NSD2, NELFA, CFC1, DNAH7, NPHP3-ACAD11

Score below 0.1, mostly text-mined (118):
CCR5, ITIH4, TNF, HLA-C, IFNA1, IFNA13, PTPN11, IVNS1ABP, INVS, HLA-B, IFNB1, IL7, IL10, IL15, CXCL10, TBX1, TRBV20OR9-2, WAS, CXCR4, DNAH11, IFITM3, CXCR6, MNS1, ODAD3, ACTB,
AGRP, NR0B1, ANXA5, APP, ATF4, BCL2, BCL6, CXCR5, CASP1, CD247, CD4, CD28, CD80, CD58, CDO1, DPP4, F3, FCGR3A, FCGR3B, FOXJ1, GCK, GDF1, GZMB, HNF4A, IFN1@,
IFNAR2, IL1B, IL2, IL6, IL17A, IL18, IRAK1, KIR2DL4, KLRC1, KLRC2, LTB, MPL, MPZ, MRC1, NPR2, OPRM1, PKD2, PMP22, PPARA, PRKCSH, CCL3, CCL4, CCL5, SHH, SIGLEC1,
SP1, SPP1, TLR4, ZFP36, MADCAM1, KMO, RIPK1, CH25H, ARTN, PDLIM7, CCL4L2, DNM1L, TNFSF13B, SDS, SIRT1, DNAAF11, SH3BP4, DNAI1, IL37, SESN1, CD274, IL21R, CDON, LZTFL1, ODAD2,
ACSS2, MAVS, HAVCR2, TRIM5, MUC16, CIMAP3, ENKUR, RSPH9, DNAAF3, CCL4L1, MIR130A, MIR150, MIR206, MIR212, EIF2AK4, CALHM6, CD24, LINC02605

Disease: Situs Inversus
UMLS: C0037221
